Organism: Xenopus tropicalis
Source: Gene Ontology annotations
Aspect: molecular function
Evidence codes: IBA biological aspect of ancestor

Genes annotated directly (3):
- kansl1 (KAT8 regulatory NSL complex subunit 1): enables, IBA
- kansl1l (KAT8 regulatory NSL complex subunit 1 like): enables, IBA
- LOC100491917 (KAT8 regulatory NSL complex subunit 1): enables, IBA

GO term: histone acetyltransferase binding
Binding to an histone acetyltransferase.
Identifier: GO:0035035
Synonyms: histone acetylase binding
Parent terms: is a enzyme binding
